GO term: regulation of DNA-templated DNA replication
Species: Rattus norvegicus
Database: Gene Ontology annotations
Description: Any process that modulates the rate, frequency, or extent of DNA-templated DNA replication, the process in which new strands of DNA are synthesized.
Identifier: GO:0090329
Synonyms: regulation of DNA-dependent DNA replication
Parent terms: is a regulation of DNA replication
Regulates: regulates DNA-templated DNA replication
Child terms with annotated genes: regulation of DNA-templated DNA replication initiation (7); regulation of DNA endoreduplication (4); regulation of nuclear cell cycle DNA replication (13); regulation of mitochondrial DNA replication (6); negative regulation of DNA-templated DNA replication (9); positive regulation of DNA-templated DNA replication (13)
Aspect: biological process
Evidence codes: IEA electronic annotation

Genes annotated directly (1):
- Cdt1 (chromatin licensing and DNA replication factor 1): involved in, IEA

Further genes annotated to more specific terms (32):
Dbf4, Cdk2, Fbxo5, Nuggc, Ager, Mtnap1, Atrx, Ssbp1, Timeless, Mcidas, Dach1, Slfn9, Dynll1, Fgfr1, Ticrr, Ino80, Cdc7, Gmnn, Mettl4, Tipin, Wrnip1, Zmpste24, Atg7, Wiz, E2f7,
Ilkap, Aicda, Lig3, Kat7, E2f8, Endog, Senp2
